syndactyly-telecanthus-anogenital and renal malformations syndrome
Drosophila melanogaster, Alliance of Genome Resources disease annotations

A syndrome characterized by toe syndactyly, telecanthus and anogenital and renal malformations that has material basis in heterozygous mutation in the FAM58A gene on chromosome Xq28.

Identifier: DOID:0111931
Synonyms: STAR; STAR Syndrome; Syndactyly with Renal and Anogenital Malformations; toe syndactyly, telecanthus, and anogenital and renal malformations
Parent terms: is a autosomal dominant disease; is a syndactyly; is a syndrome; is a Urogenital Abnormalities; is a Hypertelorism
Evidence codes: IEA electronic annotation

Associated genes (1):
- koko (kokopelli): implicated via orthology, IEA based on CCNQ (Hsa)
